Organism: Caenorhabditis elegans
Source: WormBase phenotype annotations

Genes whose perturbation gives this phenotype (40):
- hif-1 (Hypoxia-inducible factor 1;PAS domain-containing protein): (allele) WBPaper00049131
- xbp-1 (X-box-binding protein 1): (allele) WBPaper00059950
- let-502 (Rho-associated protein kinase let-502): (allele) WBPaper00055035
- faah-1 (Fatty acid amide hydrolase 1): (allele) WBPaper00041646
- C02C6.16: (allele) WBPaper00065354
- rhgf-1 (Guanine nucleotide exchange factor): (allele) WBPaper00049131
- acy-1 (adenylate cyclase): (allele) WBPaper00049131
- tns-1 (Tensin homolog): (allele) WBPaper00056803
- ced-9 (Apoptosis regulator ced-9): (allele) WBPaper00046306
- emb-9 (Collagen alpha-1(IV) chain): (allele) WBPaper00050526
- alp-1 (LIM zinc-binding domain-containing protein;PDZ and LIM domain protein Zasp): (allele) WBPaper00055035
- ZK1290.18 (ncRNA): (allele) WBPaper00049131
- dlk-1 (Mitogen-activated protein kinase kinase kinase dlk-1): (allele) WBPaper00053323; (allele) WB:WBVar00088244
- psr-1 (Bifunctional arginine demethylase and lysyl-hydroxylase psr-1;JmjC domain-containing protein): (allele) WBPaper00046306
- tph-1 (Biopterin-dependent aromatic amino acid hydroxylase family profile domain-containing protein): (allele) WBPaper00049131
- ced-7 (ABC transporter ced-7;ABC transporter domain-containing protein): (allele) WBPaper00046306; (allele) WBPaper00055000
- ser-7 (G-protein coupled receptors family 1 profile domain-containing protein): (allele) WBPaper00049131
- cdk-14 (Protein kinase domain-containing protein): (allele) WBPaper00061837
- ttr-52 (Transthyretin-like protein 52): (allele) WBPaper00046306
- pat-3 (Integrin beta pat-3): (allele) WBPaper00056803
- 21ur-14885 (ncRNA): (allele) WBPaper00049131
- ets-4 (Transcription factor ets-4): (allele) WBPaper00048704
- ina-1 (Integrin alpha ina-1): (allele) WBPaper00055000
- ifd-2 (Intermediate filament protein ifd-2): (allele) WBPaper00046306
- ddr-2 (Discoidin domain-containing receptor tyrosine kinase B): (allele) WBPaper00050526
- rad-54.L2 (Helicase ARIP4;Helicase ATP-binding domain-containing protein): (allele) WB:WBVar00250951
- dyn-1 (Dynamin): (allele) WBPaper00065354
- nrf-5 (Nose resistant to fluoxetine protein 5): (allele) WBPaper00046306
- svh-1 (Serine protease svh-1): (allele) WBPaper00040839
- ced-10 (Ras-related protein ced-10): (allele) WBPaper00046306
- ced-12 (Cell death abnormality protein 12): (allele) WBPaper00046306
- max-2 (Serine/threonine-protein kinase max-2;non-specific serine/threonine protein kinase): (allele) WBPaper00050116
- tpa-1 (Protein kinase C-like 1): (allele) WBPaper00050116
- daf-2 (Insulin-like receptor subunit beta;Protein kinase domain-containing protein;receptor protein-tyrosine kinase): (allele) WBPaper00053569
- gpa-12 (Guanine nucleotide-binding protein alpha-12 subunit): (allele) WBPaper00049131
- T11B7.5 (uncharacterized protein): (allele) WBPaper00055035
- fax-1 (Nuclear hormone receptor family member fax-1): (allele) WBPaper00045153
- brc-2 (DNA repair protein brc-2): (allele) WBPaper00055035
- mig-1 (Frizzled-4): (allele) WBPaper00061837
- ced-4 (Cell death protein 4): (allele) WBPaper00057350

Further genes annotated to more specific terms (2):
- eff-1 (Protein kinase domain-containing protein)
- ced-6 (Cell death protein 6)

Phenotype: axon regeneration defective
Animals do not regrow axons following axon loss or damage, to the same extent, or in the same manner as observed in control animals.
Identifier: WBPhenotype:0001911
Parent terms: is a axon development variant
Child terms with annotated genes: regenerative axonal fusion defective (8)
